Disease: glycosylphosphatidylinositol biosynthesis defect 16
Species: Homo sapiens
Database: GenCC gene-disease validity submissions
Identifier: MONDO:0040500

Genes (1):
- PIGC (phosphatidylinositol glycan anchor biosynthesis class C): limited (autosomal recessive, Ambry Genetics); strong (autosomal recessive, Labcorp Genetics (formerly Invitae)) PMID:26036949 PMID:27694521; strong (autosomal recessive, PanelApp Australia) PMID:27694521 PMID:32707268
